renal vesicle development (GO:0072087)
Mus musculus, miEAA, GO Annotations indirect mature

microRNAs (1):
- mmu-miR-451a
